sphingoid biosynthetic process
Aspergillus nidulans FGSC A4, Gene Ontology annotations

The chemical reactions and pathways resulting in the formation of sphingoids, any of a class of compounds comprising sphinganine and its homologues and stereoisomers, and derivatives of these compounds.

Identifier: GO:0046520
Synonyms: sphingoid anabolism; sphingoid biosynthesis; sphingoid formation; sphingoid synthesis
Parent terms: is a sphingolipid biosynthetic process; is a sphingoid metabolic process
Child terms with annotated genes: sphingosine biosynthetic process (6)
Aspect: biological process
Evidence codes: IBA biological aspect of ancestor

Genes annotated directly (1):
- sur2 (sphingosine hydroxylase): involved in, IBA

Further genes annotated to more specific terms (6):
lcbA, ANIA_10529, lcb2, ANIA_04405, ANIA_04245, ANIA_01176
